Organism: Mus musculus
Source: miEAA, miRTarBase mature

microRNAs (2):
- mmu-miR-15a-5p
- mmu-miR-34b-5p

microRNA set: Cdip1
